# Non-progressive predominantly posterior cavitating leukoencephalopathy with peripheral neuropathy

Organism: Homo sapiens
Source: Orphanet rare diseases and associated genes

A rare mitochondrial disease characterized by a distinctive MRI pattern of cavitating leukodystrophy, predominantly in the posterior region of the cerebral hemispheres. The clinical picture varies widely between acute neurometabolic decompensation in infancy with loss of developmental milestones, seizures, and pyramidal signs rapidly evolving into spastic tetraparesis, to subtle neurological symptoms presenting in adolescence. The disease course tends to stabilize over time in most patients, and marked recovery of milestones may be observed.

Associated genes (1):
- COA8 (cytochrome c oxidase assembly factor 8): disease-causing germline mutation(s), PMID:25175347

Identifier: ORPHA:436271
Parent terms: is a Mitochondrial oxidative phosphorylation disorder with no known mechanism; is a Leukodystrophy; is a Neurometabolic disease; is a Rare hereditary metabolic disease with peripheral neuropathy
